Transcription factor: ZSCAN22 (zinc finger and SCAN domain containing 22)
Species: Homo sapiens
Database: ChEA3 tissue library, colon
Content: genes co-expressed with the factor in samples of this tissue

Co-expressed genes (300):
AC073065.3, FBXO43, ZNF556, BOLL, MTFMT, PACRGL, ZNF585B, TARM1, BTBD19, LDHBP1, CDHR4, MYT1L, MROH7, TRIM16L, RP11-814E24.1, GEMIN6, RP11-208P4.1, RP11-153I24.5, ZNF70, RP11-124D2.7, RP11-536C10.3, RP4-701O16.5, EBPL, AL136097.1, GRAMD4P3,
RP11-804M7.1, REXO1L1P, BORCS8, ZNF665, PGM5P2, RIMS2, CTD-2521M24.4, MGC2752, RP11-566K19.12, ZBTB25, LRRC57, DHODH, KCNJ6, ZNF66, DNAJC5B, MAP1LC3C, IGHVII-30-43, AC079753.4, ZNF567, PIPSL, RP11-570L14.1, PNPT1, CTRC, XPNPEP3, E2F3P2,
ASTN2, ZNF490, SEPTIN7P2, ZNF90, TBC1D8B, DIRAS2, USP17L11, SFI1, CA5A, AL354828.1, TMEM145, RP11-270M14.1, TAF8, ZBTB8A, PCDH11Y, BLOC1S6, ZNF347, C15orf40, RP11-47I22.4, ZNF283, RP11-331G2.6, ANKLE2, AC110926.4, BBS5, ELOCP33,
C5AR2, AC004813.1, INGX, LRTOMT, TRIM72, DUX4L21, RPS6P20, TBXA2R, HNRNPA1P40, HLA-V, IRGQ, RP11-536C10.21, KPNA5, FEM1A, AC012454.4, GABPB2, LRRC37A7P, HHLA1, METTL2B, LCA5L, MTND2P12, CCNB3P1, ZNF793, KRT26, ELMOD1,
CCDC150, WDR31, LRMDA, CFAP54, HAP1, AC008565.1, NKAP, CFAP97D1, CTC-281F24.3, AC111200.2, FBXL18, SLC60A2, HMGB1P39, FUT8, ZNF724, TMEM182, USP9YP3, MAB21L3, ZNF850, SKA1, RNFT2, ZNF426, AC005176.2, DNAAF1, AGO3,
CMB9-22P13.1, METTL21A, PRXL2C, CRX, SPACA9, ZNF554, AP1M1, ARIH2OS, RP11-307A17.2, ADAMTSL3, TMEM45A, HOGA1, GATD1, SPACA6, TMEM266, TSPAN10, TSGA13, HELB, KIAA1328, AZU1, IAPP, LA16C-431H6.6, CYP3A43, MIR9-1HG, ANKRD16,
ZNF506, CCDC90B, NME7, SLC27A5, ZNF543, ZNF8, IGHVII-44-3, SCAI, RILPL2, ZNF766, TRIM73, ZNF7, AC019109.1, CTC-539A10.7, RP11-10O17.1, GTF2H2, GOLGA6L22, ZBTB8B, TMEM212, MYLK3, TSLIG3C, RPS6KA5, SLC26A8, ZDHHC24, AS3MT,
AL354828.2, ZNF726, LTBR, SFT2D2, FAM221A, NEDD4, PRSS27, LYRM4, YIPF4, STAC2, SAG, FSIP2, PABIR3, RP11-192H23.4, SVOP, SH2D3A, TMEM192, C12orf76, PCSK5, MTCO1P25, ZC3H8, TRIM41, GRAMD4P7, SLC35E3, AC109486.1,
DLEU1, ZNF90P3, ZNF639, P2RX5-TAX1BP3, KLK2, ZNF273, ADAM1B, ZNF383, ATP1A4, ABCA13, CEACAM22P, AC025335.1, TRUB2, TBC1D24, TMEM120B, FLG2, MSH5, PCDHGA6, HEMK1, ZNF26, CFAP53P1, NR1I3, RP11-648O15.1, ATCAY, ARL10,
RP1-296G17.3, AARD, WDPCP, CFAP418, AC007040.11, RP11-722G7.1, AC007163.1, ODCP, ZNF431, PSMD9, ZNF713, CERS5, DFFA, SLC25A21, CNKSR3, SPATA31C1, AF111168.1, ODF2L, TPRX1, RP11-2I17.1, CCL5, LAMB4, NOL9, ATXN3, SPMIP5,
MTO1, RP11-1348G14.1, RNASE9, RPLP0P2, GSDMA, MORC4, PCYT1B, XKR4, ASB3, HYPK, RP11-586D19.1, ZNF765, ZNF669, SKINT1L, MC2R, ERCC4, CFAP74, S1PR2, LRRC28, ZNF620, SOD2, FOXD4L5, QTMAN, KLF2P4, PCDH11X,
RPL7P41, LRRC37A9P, KCNG4, SHISA9, C17orf75, MTBP, RNF115, RPP14, SYT5, USP33, CA5B, DNTTIP2, AC156455.2, SYNPO2L, CHEK2, TBC1D32, PRR19, RIPPLY3, RASGRP3, LRRC49, TRAPPC5, AC074019.2, AC017081.1, AC017081.3, RP11-77H9.1
